Organism: Homo sapiens
Source: Enrichr library GWAS Catalog 2025
Set type: genes mapped to variants associated with a trait
Resource: https://www.ebi.ac.uk/gwas

Genes (142):
ABHD17C, ACMSD, ACTG1, ADCY3, ADCY9, ADPGK, AFF3, ALKAL2, ANKDD1B, ANTXR2, ARPP21, ART4, ATXN2L, AUTS2, BANK1, BARHL2, BCDIN3D, BDNF, BLTP3A, BPNT2, BPTF, BTNL2, CADPS, CCDC92, CDH11,
CELF1, CGGBP1, CREB5, CRTAC1, CSMD1, DHFR2, DHODH, DNER, ERP27, FAM3C, FBXL17, FKBPL, FOXP1, FTO, GADD45G, GBE1, GBF1, GIPC2, GLIS1, GNAT2, GNPDA2, GRIA1, GTPBP1, H4C8, HLA-A,
HLA-DQA1, HLA-DRB1, HLA-DRB5, HMG20A, HMGA1, HOXB3, HSD17B12, IGSF9B, IP6K1, ITPR1, JADE2, JARID2, JUND, KANSL1, KCNK3, KCTD13, KCTD3, KDM2B, KIF1B, KLF3, KNTC1, LCORL, LOXL1, LRFN2, LRPPRC,
LRRC43, MAD1L1, MC4R, MFAP3, MGMT, MLLT10, MLN, MMS22L, NANOS3, NCOA1, NECTIN2, NFAT5, NLGN1, NOVA1, NPIPB6, NUDT12, OLA1, OPCML, PEX14, PGPEP1, PHACTR1, PKD1L3, PLEKHB1, POLD3, POU6F2,
PPP1R3A, PRRC2A, PRSS3, PSME4, PTPRZ1, R3HDM1, RANBP17, RASGRF1, RMC1, ROBO2, SAMD4A, SEC16B, SEMA6D, SFMBT1, SH2B1, SLC39A8, SLC8A1, SLF2, SMARCAD1, SPATA32, SPPL2C, SYT1, TCF4, TENM3, TFAP2B,
TFAP2D, TGFA, TMEM160, TMEM18, TNRC6B, TRIM27, TRMT1L, TRPS1, UNC79, VIRMA, WWP2, ZBTB21, ZEB2, ZFP64, ZKSCAN5, ZMYM2, ZNF280D

Gene set: HAND GRIP STRENGTH
